microRNA set: NEIL1
Species: Homo sapiens
Database: miEAA, miRTarBase mature

microRNAs (1):
- hsa-miR-335-5p
